GRAMD1A
Homo sapiens, Enrichr library BioPlex 2017

Set type: proteins that physically interact with the named protein or belong to its complex
Resource: http://bioplex.hms.harvard.edu/

Genes (21):
ACVR1, CD79B, CHRNA3, PCDHB7, TMX1, HTR3C, ZACN, CDC50A, GRAMD1B, PCDHB16, ADGRG5, VNN2, CHRNA9, MCOLN3, GABRE, PCDHGB4, ZNRF4, TEX28, GRAMD2B, KCNK16, HTR3A
